Organism: Rattus norvegicus
Source: Gene Ontology annotations
Aspect: biological process
Evidence codes: ISO sequence orthology; ISS sequence or structural similarity

Genes annotated directly (1):
- Mat1a (methionine adenosyltransferase 1A): involved in, ISS; ISO

GO term: L-methionine catabolic process
The chemical reactions and pathways resulting in the breakdown of L-methionine.
Identifier: GO:0009087
Synonyms: methionine breakdown; methionine catabolism; methionine degradation
Parent terms: is a sulfur amino acid catabolic process; is a L-methionine metabolic process; is a amino acid catabolic process; is a proteinogenic amino acid catabolic process
